Set: SC-11354 (DBF4)
Species: Homo sapiens
Database: Harmonizome dataset NURSA Protein Complexes
Set type: protein complex
Association: protein-protein complex associations by identification of protein in complex recovered using IP-MS
Measurement: protein complex by immuno-precipitation followed by mass spectrometry

Genes (56):
EIF4A1, EEF1A1, DCD, TRIP13, ACLY, CCT4, TUBA1C, EPS15, DNAJC1, DYNC1H1, DERA, OSBPL10, KLC1, VCP, PRDX6, HNRNPK, C4A, ZSWIM9, DDB1, EEF1G, PRDX1, SNX8, HSP90AA1, DIAPH1, TBC1D10C,
PCBP1, TRIM21, HSPA8, TBL1XR1, HOOK2, TBR1, MAGED2, PCBP2, TUBA4A, ACTB, HSPA1A, TRA2A, XPO5, TRIM29, NDRG1, HSP90AB1, INPPL1, TUBB3, HSPA5, IQGAP1, FHIP2A, TUBB4B, KIF5B, RUVBL1, CCT2,
EPRS1, ALDH16A1, TUBB, CAD, CCT8, HSPB1
